Gene set: toxic pneumonitis
Species: Homo sapiens
Database: Harmonizome dataset DISEASES Experimental Gene-Disease Association Evidence Scores
Description: A pneumonia that is an acute inflammation of the lungs induced by inhalation of metal fumes or toxic gases and vapors. It is a sentinel health event (occupational) associated with exposure to ammonia (refrigeration, fertilizer, and oil refining industries), chlorine (alkali and bleach industries), nitrogen oxides (silo fillers, arc welders, and nitric acid industry), sulfur dioxide (paper, refrigeration, and oil refining industries), cadmium (processors and cadmium smelters), trimellitic anhydride (plastics and organic chemical synthesis), and vanadium pentoxide (boilermakers). The two types of pulmonary agents are central and peripheral. Central pulmonary agents, for example, ammonia, are water soluble irritants that injure the upper airways. Peripheral pulmonary agents, for example, phosgene, NOx, and PFIB, are slightly water soluble irritants that injure the alveolar-capillary membranes. Chlorine has both central and peripheral effects. (Human Disease Ontology, DOID_551)
Set type: disease
Association: gene-disease associations by integrating evidence from experimental studies
Measurement: genetic association by data aggregation from genome-wide association and other genetic association studies

Genes (2):
CTNNA3 MLLT3
